Motor Cortex-cross-species cluster-Lamp5+ GABAergic Neuron 5
Homo sapiens, Enrichr library Azimuth 2023

Set type: marker genes of a cell type
Resource: https://azimuth.hubmapconsortium.org/

Genes (9):
- ALCAM (activated leukocyte cell adhesion molecule)
- BMP6 (bone morphogenetic protein 6)
- COL5A2 (collagen type V alpha 2 chain)
- CXCL14 (C-X-C motif chemokine ligand 14)
- EPHA6 (EPH receptor A6)
- FAT1 (FAT atypical cadherin 1)
- HS6ST3 (heparan sulfate 6-O-sulfotransferase 3)
- LAMP5 (lysosome associated membrane protein 5)
- NMBR (neuromedin B receptor)
